NCIH727
Homo sapiens, Harmonizome dataset DepMap CRISPR Gene Dependency

Lung Carcinoid cell line (Cancer Dependency Map)

Link: https://depmap.org/portal/cell_line/ACH-000775
Set type: cell line
Association: gene-cell line associations by sensitivity of cell line to gene knockdown
Measurement: relative cell proliferation

Genes (433):
NEUROD1 SPATA19 SKIL CASP9 SCN9A ST18 RBM47 HPS5 HOXB6 TNRC6A CEP164 TCF12 SLC39A14 AP2B1 TMPRSS5 DNAI7 HEPACAM FOXA2 RELL2 ZNF737 PHLDB1 ESPN CCDC32 HNF1A ADAMTS15
FPR2 DDX17 SPTBN1 NECAP2 SHPK KIDINS220 LRRC32 ZNF691 RGS9BP ZC3HC1 IRAG2 FNDC9 THYN1 IFIH1 NFE2L1 ATP10B RNF214 SMURF1 BCL7A PHF21A PAX5 IQCF3 OR52E8 FAM117A SOX4
TLE3 TSSK2 BCL2L13 TMBIM1 FYRD1 ST14 CTDSPL2 KCTD16 LCK GRIN2A SOX2 FUS ABHD13 FBXO22 ZNF430 AFM HCFC2 WWP2 USP13 OAS2 OR2G3 THY1 CCDC39 ZNF100 COLEC12
GFRA2 PIGG POLDIP3 STX10 ABLIM1 SLC38A11 LCOR CAMKMT LAT2 TFF3 HAVCR2 GARIN3 ATXN2L ZNF382 DMBT1 GNPTAB SMARCC1 SCML1 TAOK1 SLFN5 ZNF536 ARSB RNF212 HOXC11 EPHB2
NGLY1 PCSK9 CES5A TAP2 XPR1 CMC4 MIEF2 AHI1 PI4K2A CFAP57 MACF1 ARHGAP32 OR6M1 KRT82 CASP7 RNF34 RS1 ATXN7L3B PAPLN NICOL1 GALNT2 PLIN4 CA5B BOC PLA2G1B
CHCHD10 REEP2 RFX6 OAF NPPA ZNF304 NDUFAF2 METTL25 PLEKHA6 TMEM127 PATJ THAP10 RLN3 RFXAP ZNF83 UNC119B SYCP3 SELENOO DCAF4L2 CBY1 RPS6KA3 NPY ZNF622 SOWAHB HGH1
ATP2B1 USP24 COMT MKI67 IL6 SPATA24 KCNJ1 HES1 AVP ASCL1 RAB11FIP2 HNRNPF TAFA5 ATP13A2 TAFA1 CHID1 RFLNA PPM1A EPB41L5 GAS2L2 SLC44A1 SEMA7A TEX46 BMAL1 ETFBKMT
BSND TIMP1 MUCL3 MIDN RCAN2 KLRG2 DUSP4 HROB CFAP77 BFSP1 TNNC2 SACK1E MX1 ASB18 STS SDF2L1 PRDX2 MAGEB6 SP100 CDK5 TDRD5 SMG9 OSBPL6 TMCO6 GPR39
SLC19A3 KXD1 PCDHGB6 ACACB CEBPA LAMA2 ARHGAP21 NABP2 SIGMAR1 PPM1F KLF4 CIDEC KASH5 TMEM178A ZFR NRDC TEKTL1 TSNAXIP1 OR7G1 RNH1 RAD23A BCO2 KLHL42 COX8C UAP1
SEC23B TUBA8 CEP162 HYI CDHR4 ANXA6 MAPK13 FBXO28 CACHD1 XPO4 SUSD2 JAM3 CLCN6 SPIC ARHGAP30 SUSD6 OR2B6 ANTKMT MGAT5 CYSLTR2 STAT5A OR8B4 MXRA5 GRHL3 CHD2
KLHL3 KPNA2 ZMYND12 ZRANB1 RAB23 SGPP1 TMEM205 KCNQ4 CDK2AP2 MYO9B ATOX1 CEP15 RGL4 SOFU1 EFEMP1 KAZN AGBL1 ATF7IP SH2D4B HOXD9 SSX5 P3H1 SMAGP ITGA11 NDUFA12
LYZL6 HTR3E GALE MARK2 USF2 HDHD5 TBX15 ZNF337 WDR45B TACC2 YIPF3 CPLANE2 HNF4A SCN4B DDX53 CNTRL HYKK OR2A12 EPC2 SLC11A2 HOXB9 PAGR1 NXN GRIA1 TIMM17A
KCNJ6 PCDHB6 WHRN FGF9 TM2D3 KCNE2 MCUR1 SHISA9 RDH10 ATP5MC1 ALDH6A1 GNB4 ADORA2A GPC1 UNKL PHKB BRCA1 ATG2B RASA4B CACNA1I NUMB CCIN WDPCP SLC15A4 OR2G6
MTMR11 SUCLA2 ID3 BLVRB MTRFR COP1 KLHL29 ACAP2 SLC16A8 OTOP2 PKN3 CTSV PLEKHB2 SSX3 TRABD2B SV2A HECTD1 POU5F1 NUFIP2 SARDH ZNF688 INIP OR8B3 CBY2 ZFP90
CDK17 SLC35D1 ZNF695 TBKBP1 MLH3 ST8SIA2 ETFA STING1 UQCC6 NIPSNAP3A FCER1A MKRN1 CCDC30 LRRC58 PTTG1IP MAP1LC3B IRX6 FBXO44 ZC3H12A HNRNPD NOVA1 FAH ACADVL OR4K14 ARF6
EFCAB5 MAPK1 ATP9A TNFRSF21 INO80D IRS2 PPP1R1A NUDT16L1 GRAMD1C TIGD5 SELENOS TFPT OR52H1 KRTAP16-1 LACRT ZNF682 TAS2R5 PCDHGB1 PCDHB13 VPS9D1 RRAS KIAA0232 CPA5 USP38 SLC7A5
RAF1 TDP2 TTC7B TATDN2 F2RL1 DLD RHBDF1 FAM131C PPL SLMAP CCL5 NALCN TMEM263 JUND DUSP8 HOXC5 TLN2 CHRDL1 RHOT1 CCR2 UXS1 DGCR6 CCNY CPEB1 OR9I1
AGO2 GAP43 MIB1 LINGO3 SRL LRRC45 NUDCD2 DTHD1
